Organism: Mus musculus
Source: miEAA, miRTarBase mature

microRNAs (5):
mmu-miR-3065-5p, mmu-miR-335-3p, mmu-miR-421-3p, mmu-miR-706, mmu-miR-9-5p

microRNA set: Senp8
